negative regulation of erythrocyte aggregation
Mus musculus, Gene Ontology annotations

Any process that stops, prevents, or reduces the frequency, rate, or extent of erythrocyte aggregation.

Identifier: GO:0034119
Synonyms: negative regulation of RBC aggregation; negative regulation of red blood cell aggregation
Parent terms: is a negative regulation of homotypic cell-cell adhesion; is a regulation of erythrocyte aggregation
Regulates: negatively regulates erythrocyte aggregation
Aspect: biological process
Evidence codes: IMP mutant phenotype

Genes annotated directly (1):
- Cd24a (CD24a antigen): acts upstream of or within, IMP PMID:9028339
